PRESYNAPTIC ACTIVE ZONE MEMBRANE
Homo sapiens, Enrichr library COMPARTMENTS Curated 2025

Set type: proteins located in a subcellular compartment
Resource: https://compartments.jensenlab.org/Search

Genes (9):
CDH2, LRFN1, LRFN3, STX11, STX19, STX1A, STX2, STX3, SYT12
